Gene set: organ-specificity
Species: Homo sapiens
Database: Harmonizome dataset Phosphosite Textmining Biological Term Annotations
Set type: biological term
Association: protein-biological term associations by occurrence of biological term in abstracts of publications describing phosphosite on protein
Measurement: association by text-mining

Genes (79):
LIPE, KDR, POLR2A, MAPK8, RHOA, ARPP19, VASP, MKNK2, MAP2, MARK1, MAPK3, CREB1, EIF4EBP2, GFAP, CAMK2A, MKNK1, IGFBP3, MEF2D, CAVIN1, DPYSL2, GYS2, CDC25C, EIF4E, SPI1, SMAD2,
HAVCR2, AGTR1, GNB1, NKX3-1, MYOD1, H1-6, TP73, CACNA1C, MAPK14, MAPK1, CD300LB, ATM, GSK3B, YY1, TBC1D4, TBC1D1, KRT8, COMT, RPS6KA1, MSN, SRC, GYS1, GRK5, CAMK2B, MAPT,
CCNE2, CDKN1B, NR3C1, RET, STK11, JUN, AKT1, MINK1, APP, MYL2, IRS1, CABYR, H2AX, MARK2, FXYD1, PDE4A, RPS6KA2, MECP2, LIME1, AURKC, MAP2K6, PDE4B, ANKRD17, PDCL, MEF2C,
EGFR, MYBL2, CTNNB1, STAT1
